Gene list: E2F1
Organism: Homo sapiens
Source: Harmonizome dataset ENCODE Transcription Factor Targets
Set type: transcription factor
Association: target gene-transcription factor associations by binding of transcription factor near transcription start site of gene
Measurement: transcription factor DNA-binding by ChIP-seq
E2F transcription factor 1. The protein encoded by this gene is a member of the E2F family of transcription factors. The E2F family plays a crucial role in the control of cell cycle and action of tumor suppressor proteins and is also a target of the transforming proteins of small DNA tumor viruses. The E2F proteins contain several evolutionally conserved domains found in most members of the family. These domains include a DNA binding domain, a dimerization domain which determines interaction with the differentiation regulated transcription factor proteins (DP), a transactivation domain enriched in acidic amino acids, and a tumor suppressor protein association domain which is embedded within the transactivation domain. This protein and another 2 members, E2F2 and E2F3, have an additional cyclin binding domain. This protein binds preferentially to retinoblastoma protein pRB in a cell-cycle dependent manner. It can mediate both cell proliferation and p53-dependent/independent apoptosis. [provided by RefSeq, Jul 2008] (NCBI Entrez Gene Database, 1869)
Link: http://www.ncbi.nlm.nih.gov/gene/1869

Genes (2972):
TECR, RAP1B, BTBD6, TOR2A, CD99P1, GNAL, DYM, KDM7A, PACC1, AMD1, NEDD4L, HIP1, MYLK-AS1, VPS36, TRPM7, RAD51L3-RFFL, RBBP8, NR4A2, ENO2, P4HTM, ARL4A, TNRC6B, PTP4A1, SKP2, PGBD1,
SCO2, TNFRSF11A, BCL7B, SNORD25, ST7L, CDC73, RTL10, BPTF, TGFB2, DAP, COPS3, SETD5, LIMCH1, STK39, SSR4P1, BRCC3, TTC19, ACTN1, BCR, PLD1, RNF115, PKMYT1, UMPS, AP5M1, CDKN2D,
ATG10, FECH, SNX10, SERTAD2, CCP110, PPP4R3A, MOSPD2, HMGA2, ACTB, NHSL3, TMEM230, NAP1L4, RIF1, CDCA4, HECTD2, ZWINT, ZBTB14, ABCD3, DIPK2A, RMDN1, MED26, NCS1, NPC1, THEM4, HCG11,
MIR3912, NME6, DICER1, PMAIP1, LOC286190, ARRB2, PURB, TRABD2A, LSR, RBFA, ZNF184, IFT25, PPP1R37, KDM1B, CADPS2, SP3, ATAD3A, RNF182, PICALM, GLUD1, ATP6V0B, RALY, SLC7A2, MIR4738, CHAF1B,
LIN54, MET, TMBIM4, FSD1L, ILKAP, RPRD2, LINC01465, LHX4, DYRK1A, FIZ1, ZDHHC4, BID, DOCK9, CDC25A, ZNF280B, MBOAT1, ATG16L2, EIF3K, SGMS1, TMEM44, SAV1, YY1, LMNB1, WNT11, JOSD1,
ANKRD33B, ISG20L2, ATR, COBLL1, MCOLN1, BBOF1, CDCA8, SLC9A2, UBE2V2, NSD2, DIAPH1, MTCH2, CISD2, ZZZ3, RNF19A, ACVR2B, MEX3B, ING2, IRX3, SIVA1, LOC100506368, RAI1, YEATS4, SETD1A, PPIC,
CALM1, BMP2, NTAQ1, TK2, TRIR, TIGD5, PNRC1, PTPDC1, IMP3, KLF10, METTL2B, RBBP7, ASXL1, MSH2, MUC1, BICDL1, POLR1E, CBX3P2, ZDHHC24, GGNBP2, BHLHE40, CIDEB, MSRA, ATP6V1A, CBX2,
CKAP2, TMEM263, DDX23, PVR, OPN3, ZDHHC12, MIR210, CHRNA5, PIM3, BRD7, FBXO5, SLC25A29, PPP1R36, ZNF417, DGKH, MCM3, B4GALT6, MIR3175, C19orf47, HNRNPA3, WHAMM, CAPRIN2, MIR4785, CEP63, B2M,
ABCG2, SPCS3, TNRC18, ANKRD18B, GINS1, CLTA, LOC100288842, ST3GAL4, VAMP4, PIGC, RSAD1, ZFAS1, PSMC3, PARP2, H2BC17, ARHGAP5-AS1, C18orf32, CAMSAP1, EIF3B, CCNL1, ATF1, MIR3188, DDX39A, SPPL2B, ZNF639,
IRF2BP2, ANKRD9, ZBTB21, ITGA1, FKBP5, H4C9, CARHSP1, LOC100507501, SGCE, BET1L, REPIN1, UBE2N, VPS35L, SRSF10, MELTF-AS1, LATS1, FZD5, TADA2A, OSBPL5, CRKL, ETV6, TAF5L, MIR203B, MYO1C, DSTN,
ZBTB1, ATXN2, TRIO, NAA38, UBE2T, YWHAZ, OTUD7B, RYK, GOT1, SEPTIN7P9, SNX3, MAP4K4, EPC1, MAP3K14, RHPN2, PRPF19, SFXN5, SKIDA1, PFDN2, PRDX6, NOLC1, HNRNPH3, MEF2A, LOC389247, TRAF3IP2-AS1,
TP53I13, CNOT10, PATJ, OSBPL1A, AJUBA, DARS2, OSBPL6, ZNF703, BRCA2, FNDC3A, IRS2, DPY19L4, GALE, GGACT, FAM117B, MTARC2, SGPP1, LOC440434, MCIDAS, ERLIN1, GGH, MIR3613, MCUR1, MAML1, SSH2,
LOC113230, METTL4, CBFB, LRTOMT, CEP55, SLC6A6, VAPB, HEY1, LONP1, DNAJA4, RBM15, TMEM60, RASSF3, BRF1, SMG7-AS1, TMEM68, SP4, PARVA, PUS7, ZNF79, CHTF8, DUSP14, CENPK, TLCD1, FAM168A,
TALDO1, MTFP1, DLX4, RBM34, PTPN14, CHAF1A, MFHAS1, ZNF706, FOXQ1, TCIRG1, SERF2-C15ORF63, EFNA1, PIDD1, NUSAP1, IER3, EIF1AD, STRBP, APEX2, BCAT2, PRH1-PRR4, MST1R, MAPK1, RBM17, ZNF527, MUTYH,
RRP7BP, DNAJA3, MTHFD1L, LLGL2, NRIP1, SNX24, LEMD3, REEP1, ING3, PRKAR1B, ZNF783, CCT6A2P, LOC100128164, PPDPF, SNORD110, PPP1R3D, AP2S1, ODAD1, XPO4, ANKHD1-EIF4EBP3, ATAD5, NCAPG, PDIK1L, SCML2, AKR1B1,
PAWR, SFT2D2, FCHSD2, SCMH1, SNORA16A, INPP5K, SLC22A15, SLC38A2, ILF3, FAM161A, TOR4A, MIR3621, ZNF503, DGCR8, PARP4, PRDM10-DT, RB1, WDR74, TNNC1, CNP, CASP3, TMEM237, OXR1, E2F3, QNG1,
TAF6, UBE2Q1, TPD52, BOLA1, RNF145, SLC39A1, SMIM19, LRRC14, ORMDL1, BEND3, H2AZ1, CD55, GTF2A1, EEF2K, RAD51, SRRT, ZNF697, QKI, MCM2, CNPPD1, SEPTIN10, FBXO7, CHD1L, DNAJC4, SREBF2,
KCNN4, NCOR2, RALGAPA2, SMPD4, PRIMPOL, LRRC40, NFATC3, MAPK7, LRP3, MIR1282, CPEB2, MBTPS2, MTSS2, RANBP1, TPI1P2, SMCO4, FNDC8, CELSR1, POP7, NUDT15, NOP58, SWAP70, RFX2, POLR3G, SNORD27,
ABHD12, GRK5, PCYOX1L, DGCR6, NEAT1, MFSD11, SNORD50A, DNAI4, GNL3, PREX1, STK3, AUNIP, CDH24, CAPZB, AHCTF1, NAP1L1, BLOC1S5, IFI30, TGFBRAP1, FIGNL1, APOM, LOC728613, TRAP1, OTULIN, STMN1,
CTCF, VDAC3, CLIP1, MARCHF5, HNRNPUL2, TTC13, RFX3, IVNS1ABP, MTUS1, ASPSCR1, DUSP2, NPAT, SLC22A4, RALGDS, IDI1, CCDC78, KNOP1, AHSA2P, STAC, KLHL22, LIG1, SNAI1, LOC648987, PHF1, BTBD3,
FZD8, AVPI1, C1QBP, SAC3D1, SYNGR3, KCNAB2, CENPM, SMC1A, ZNF324B, OSGIN2, COG1, CASP8AP2, PRELID3A, LOC100507557, TIMM21, RXRA, ANKRD36, LAGE3, AAGAB, SEC62, KIF24, KIAA1586, WWOX, PIGU, HIF1A,
PARD3, BRME1, H4C1, ACOT7, TMX1, MIEF2, ROCK2, SCAF1, WNK1, LRFN4, SH3GL1, PAFAH1B1, GEMIN8P4, STK35, SPG7, C19orf48P, GORASP2, DCAF17, CEP19, ALG5, FBLN1, KITLG, CHD9, ZFP30, CTSC,
CCDC171, TMEM38B, FBXO45, PHGDH, LRRC20, RTTN, DTX3L, SOCS7, LPIN2, UBE2G1, ALDH16A1, LANCL2, PM20D2, MYBL2, EHBP1L1, TMEM187, BRIX1, GPRC5A, U2SURP, ANXA2, FOXF2, PELO, RAD21-AS1, MMS22L, COL4A4,
YBEY, ELAC1, SERF2, NSD1, FLJ42351, IFRD2, ANXA5, PBLD, USP39, LNPK, HOXA7, ZNF326, CCNE2, INSIG1, SENP3-EIF4A1, LOC100131564, KIF15, HNRNPDL, CCDC7, SLC25A24, TEX9, MLEC, QTMAN, CENPU, PSMA1,
ESCO2, XPOT, SMAD2, CLSPN, LRBA, NPM1, ASAP1, RPS6KA3, NFIC, CFAP97D1, DNAJC9-AS1, ZNF592, KCNC4, SCAF4, SSBP4, PPP2R3B, TRIM13, TUBB6, METTL15, TYRO3, HYAL2, GLOD4, LRP5, RRM1, NHERF1,
KLF3, NUDT21, RAD23A, RABGAP1L, BIRC3, SGSM2, GXYLT1, WARS2, TOPBP1, UBALD1, SGSM1, DLG1, ELK4, DUSP12, STIM2, ALCAM, LMF2, H2AC17, ACACA, BRWD1-AS1, AKR1A1, TIPIN, MTCP1, SHFL, DNAH3,
ST7-AS1, SPTAN1, XXYLT1, RAD9B, ZNF274, MIR4690, DLEU2, ARIH2OS, ZBTB24, CTDSPL2, BEND6, NEK7, CENPI, NOP53, LOC153684, NT5DC1, TIFA, KCTD6, PTPRJ, HAUS4, CAPZA1, GRK2, MAPRE1, SSRP1, METTL21A,
AIRIM, CLN6, ANGEL2, EIF2AK2, PPP2R5A, ZFYVE28, PLCG1, FBXL6, GNB4, DCTN5, HMGN1, WDR90, HPRT1, MRPL3, TM7SF3, RANGAP1, SUV39H2, SMC5, DOT1L, HNRNPD, ZNF524, LCOR, DRC8, NUCLEOLIN, ERAP1,
COX5A, RBM14-RBM4, MCM4, TEX22, ZNF148, H3-3A, MAT2A, TSC22D1, ASB16-AS1, DONSON, ECHDC1, YAP1, PLSCR4, ANKRD13C-DT, ADIPOR1, MIR762, ZFP82, MLXIP, SLC35G1, CASP2, MZT2A, SPIN1, ARHGEF16, SPOPL, SLC36A4,
GPC1, IER3IP1, NPTXR, HRK, HEATR5A, TOE1, PANK1, NUDT1, HEG1, RAB3GAP2, DYNLT2, POLA1, TNFRSF10A, GATAD2A, IGFBP6, TMPO, ARHGEF28, FZD1, DIDO1, DOCK5, ADNP2, NAB1, HELLS, TNPO3, DEGS1,
SUCO, GPHN, SANBR, HACD3, CDKN2A, EXD3, KCTD3, MIR31HG, RFC4, CSNK1G2, DERA, CDK2AP1, MAP4K1, PTPMT1, JPH1, NDUFS6, SLC44A1, VSIG10, MCM7, SNRPD3, LRP11, RRM2, AKAP11, MRM3, PARP1,
GABARAP, RNF168, RAD21, USP22, DLST, CYB561A3, THEM6, DVL3, CBX5, CCDC25, CACNA2D1, CABLES2, MCFD2, MIR611, BAD, SLC3A2, AHI1-DT, SYT12, DNAH14, USP32, RNF187, FABP6, SYNE2, SAE1, TJP2,
MIR4767, FANCC, MYO9B, MED17, MRPS6, HMGA1, POLR3C, RTN4, MCPH1, B3GLCT, H3C1, SUZ12, ADCY3, MPDU1, ALDOA, P2RX5-TAX1BP3, SOAT1, TFDP1, USP12, CXorf58, ZNF664, SPATS2L, PPP6R3, NCKIPSD, BANF1,
RAD51D, CRAT, CXCL2, POLD2, UBE2S, SHROOM1, VKORC1, FAM151B, MIR4683, PLEKHF1, C11orf24, KIAA1328, SLC25A36, CSTF1, NECAB3, TOR3A, ALX1, HIPK3, BTAF1, EFNA5, GMEB2, ABCC3, DENND4B, WDFY1, FAM53A,
CRELD2, SRSF11, ADARB1, H2BC12, KCTD15, ARPP19, RIBC1, NFYB, TSPAN3, PKD2L2, RRAS, EEF1D, LSM7, CLK1, LRRC57, STK4, EED, HDGF, SNRNP70, CCNH, NCOR1, AIDA, CCPG1, LINC02908, ZNF33A,
SNHG12, BRD3, TMEM102, TEAD1, GOLIM4, GART, BCAP29, ENTPD5, CDKN2B-AS1, S100A9, TCFL5, POU2F1, TXNL4A, PPP1CB, PTK2B, YWHAH-AS1, DOCK7, SEPTIN9, PPHLN1, PDGFA, PSMA7, MLH1, AMZ2P1, CASK, SMC1B,
NOD1, ATIC, MIR3610, PPP1R12A, PIEZO1, FBXL3, SRRM2, SLF2, GET1, NPHP4, SND1, TRIM33, FAM24B-CUZD1, DUSP10, ANLN, ACTR1B, CEBPG, ARHGDIA, GBA1, CDC42EP4, FBF1, KHNYN, RIC8A, SLC15A4, KIAA0232,
EZH2, TDP1, EGFR, H2BC15, SLC25A12, GMPS, THAP7, PRMT3, CMAS, HAUS2, DNAJC9, RTN4R, BMAL2, VMA21, TTLL5, KIF18A, PARS2, WDHD1, PER2, ABCA2, FAT1, ZNF767P, RPS6KA1, ZNRF2, SPAG5-AS1,
RAD1, RAD18, USP7, TXNDC5, PRPF40A, ANXA11, TRIB1, CHCHD3, SLC35C1, KANSL2, UQCC2, COQ2, HNRNPA1P10, NBL1, MZT2B, BHLHE41, PDE3A, TMEM117, HMGN2, HDGFL3, SESTD1, MAPK1IP1L, NOTUM, THOC7, PPP5C,
GEMIN8, LOC100289361, BRD9, JTB, SLC25A10, FA2H, GABPB1-IT1, FBXO4, SMAP1, SMAD4, LRR1, CYP20A1, DHX15, ZFP91-CNTF, DHRS12, DBP, MIR3684, LMNB2, EMBP1, LOC100131655, ZNF775, TAF4, TLCD4-RWDD3, ZFPM1, MIR574,
ICE1, VPS41, TGFA, SH3YL1, SHMT2, NOP56, DLEU1, HSD11B2, MBNL1, ZNRF2P1, RPLP2, RAB8A, DCAF1, SMS, IGFBP3, ITPRID2, CYREN, TMEM41B, CLN5, RPL28, SIN3A, CD83, ABHD3, APOO, ZNF584,
PCNX4, ACAD9, KPNA3, RBM4, WEE1, HNRNPH1, PCNT, KAT6A, TDG, FAF1, TAGLN2, WDR62, PRKACB, H2AX, BBS2, GCHFR, DDX3X, CSRP1, TYMS, BRAT1, LOC81691, LIMD1, NOL8, TERF2, TMEM43,
PRKAA2, LTB4R, MIR4505, RPA1, UBC, MYO19, RNF167, CHSY1, MIR4734, LTAP1, HNRNPU, STK24, TBC1D2B, DKFZP434A062, MYC, GSE1, TBC1D7, BAX, SNAP29, CASP7, PRPS2, PWP2, TLCD3A, TMEM243, MRPL34,
FANCA, RFESD, C1orf74, PLAAT3, SLC27A4, LOC644961, HNRNPA0, NUP98, SPICE1, ALG12, TIMM8A, NOXA1, ZBED4, FANCL, TSHZ1, ZNF397, CPNE7, NVL, TTC9C, PYCR2, E2F8, CCDC85C, MACROD1, PRRG4, UIMC1,
TMCO4, PTGFRN, JADE3, MARK1, RPS6KA4, GINS3, TDRD3, PFN4, MAP4K5, CPEB3, TBX3, TRIP13, PDE7A, POLD1, NBEAL2, STX10, IER2, ERI1, ALDH7A1, MRPL40, EP400, RPP25, DUSP16, CLMB, RPPH1,
KCNK5, NATD1, RAB23, TGOLN2, FAM111B, ID1, CARD19, PKM, TRAM1, JMY, DZIP1L, RECQL4, SORT1, CNIH1, CHRAC1, PTPN3, WDR33, TFB1M, ATP5F1A, TMED5, GNPNAT1, MSL2, GTSE1-DT, CENPS, JRKL,
CERS2, ITGAV, LOC645513, LOC100288181, THUMPD2, SDF4, MIR3193, TOR1AIP1, CORO1C, PAXIP1, FOXN2, DDX46, ODC1, PPP1R12C, CBX7, HAUS8, TARBP1, CEP78, KIFC3, DUSP3, TCHP, NIPSNAP2, MGST3, LNPEP, SFR1,
FH, CCNT1, TOM1L1, MGA, IQCC, PIGX, MIR1204, UTP4, POLR2M, LOC150776, YPEL3, ZBTB2, XKR9, GRK4, PFN1, ECE1, SMCHD1, SEC61A2, TNS3, TRIM24, HBEGF, TMEM106C, SNRPA, LINC00467, ARL2BP,
KIAA1549, KLHL21, MIR1539, RLIM, SH3GL2, CYB5D1, SLC25A40, PIGW, CTU2, HNRNPA1, ZIC2, MRPL15, ADAMTSL5, ARPC1A, ZC3HAV1, FERMT2, HLCS, IGF1R, TXLNA, XPO5, SEMA3C, ESYT2, FOXRED2, SLC7A1, EIF1AX,
CLCN2, PDS5A, RBM39, FAM111A, CLDN23, YJU2B, MESD, TMEM64, TFDP2, H3P6, BIRC2, TTC3, MACROH2A1, FOXN4, KIAA0319, VPS26C, ACTR6, CCNE1, RABL6, MUS81, NBN, PDXDC1, TMEM107, VAV2, GRB14,
STAG2, UCP2, LHX2, IMMP2L, FOXC1, TBC1D4, FZD4, DNMBP, GPSM1, MAP3K21, ZNF33B, DCAF16, HR, NANOS1, ARPIN, AMOTL2, IRX5, CDKL1, CCDC38, NIN, KLF4, PBK, SNRK, HECTD1, MTHFS,
PPME1, RASEF, DIS3L, CASKIN2, FBXO42, B4GALT5, SIPA1, ACTN3, DUSP1, MIR4707, CREB3L4, SPIDR, ATP2A2, NCAPH, NFATC2IP, MIR18A, SNORD12B, GPSM2, CPSF6, FLII, SH2D4A, PPIF, PLCL2, KIF1C, MECOM,
FUNDC2, TSLIG1, SYCE2, MND1, LOC100134368, DENND6A, GLTPD2, DYNLT2B, CHN1, INTS7, JMJD1C, DNAJC1, SLC27A3, EIF2S3, MAP1LC3B, SUSD6, TEAD3, RPN1, HPSE, DDX42, FAM24B, NETO2, MRPL17, DNMT1, ARHGAP10,
UBE2E3, CALM3, CMPK1, GPT2, CELF1, LRRC42, AGAP1, NFYC, OTUD1, TRIM45, BROX, TGS1, ZCWPW1, SUMO2, VCPKMT, TPMT, INCA1, RIPK2, NDC80, PLSCR1, THAP8, EML5, LAMA3, TLNRD1, TSEN15,
DHX9, IBA57, LRIG3, ABHD17C, NUAK1, SMYD2, SLC66A1, KIF21A, GCH1, MT2A, NDUFB11, MEGF9, ANXA2R, EMP2, SRSF1, ZNF236, SDHAF3, FABP5, NT5M, PABPC4, LIN9, CIAO2A, WDR4, ZSWIM7, POLD3,
CNPY3, NUCB2, MALT1, YWHAQ, ZFYVE21, ARAP2, LRRC45, TRAF3, P4HB, ATAD3B, NOP14, RCC2, MTR, PRODH, RAN, UBA2, CDT1, CCDC88A, PUSL1, SNORD28, STX11, CAHM, SLC52A2, PGAP2, FMR1,
HES1, MINDY2, MCM6, METTL9, TOP6BL, ZDHHC2, GOLPH3, PUM1, LINC03033, SNAP23, SLC25A3, PPP3R1, ANAPC11, HDAC7, COMMD3, PRR11, NUP85, ITPK1, POGK, MAL2, BLOC1S5-TXNDC5, RAB1B, BLMH, STRN, PTBP1,
TRA2B, PRELID3B, PPP1R3E, PTMA, SLC25A11, LYSMD1, TTC33, SPATA33, NUP58, ERO1A, GUSB, LACTB2, RGS10, STXBP1, UBL7, CCDC92, AP4E1, MSH6, KHDC4, YTHDC2, LRP8, NIPA1, ZDHHC14, CHAC1, LTN1,
FTCDNL1, TRIQK, SCARA3, H2AZ2, SEH1L, GPBP1, KDSR, NENF, SPATS2, AP2M1, GAREM1, DUSP28, MBLAC2, VGLL4, THOC6, DYRK3, GTSE1, RHEB, TRIM47, CHDH, GANAB, PATL1, LOC100129361, JUNB, LOC399815,
CCDC14, SS18L1, PNP, MCUB, ERMARD, CCN1, STT3B, MBOAT2, PPCDC, ARHGEF11, PVT1, MRE11, VDAC1, EXO1, CENPP, ZC3H6, SNHG28, PNRC2, SAP30, SRPK1, RNF213, PPP2CA, ZMYND19, NAA50, ATP1B1,
KYAT1, WBP4, APAF1, SHMT1, FANCE, ABCA7, SYNGR4, PATZ1, PPIG, WDR76, FASTK, H2AC15, SNORA80B, MBD2, PIAS2, ZNF282, U2AF2, SESN1, PAFAH1B2, CMSS1, KHDRBS3, C21orf58, MIR4781, SORBS1, TBCD,
C9orf40, QSER1, DDX12P, LOC100507373, ZDHHC13, TAF1D, HDAC2, MAP2K2, DSG2, GPR137, RFC2, SERBP1, RBM38, ST7-OT4, DENND2B, XPNPEP1, MIR92B, MYB, GABARAPL1, SPART-AS1, SLMO2-ATP5E, FLVCR1-DT, YARS1, RBM14, NEURL1B,
NEMP2, STXBP5, CSGALNACT2, CEP152, GREB1L, KCNK1, ZC2HC1C, PMVK, SRSF2, TIPARP-AS1, KEAP1, CC2D2B, VRK3, RNASEH2B, IQCK, CS, SNRPB, RMDN3, LLGL1, RHEBL1, KLHL23, SBF2, TNFAIP8, KDELR2, IFT22,
SKIL, TMEM222, PDXDC2P-NPIPB14P, ZC3H18, CUX1, TBC1D5, MARVELD1, SMC4, PLCE1, USP45, PTPN1, POLR1D, CYBC1, STAG1, TUBGCP3, DEPDC5, UBE3A, NCAPH2, PGAP6, CMIP, VPS13A, ITGB5, PPARG, SUV39H1, AK7,
STMP1, SERPINB8, SPRY2, C16orf95, EVA1C, RAD54L, JPT2, ATXN10, ILK, GMEB1, RPL23A, CCDC148, SLC7A5P2, DKC1, RPL39, SQLE, SUPT4H1, RBM33, MAPK9, APPL1, SOX13, CTNNBIP1, SYPL1, CLTB, PGP,
NR1D2, MEIS2, SF3B3, ANP32E, OGFRL1, ATP9A, CTPS1, CDK1, PLPP2, QDPR, MIS18BP1, HNRNPLL, EBP, DEK, CRCP, UBE3C, ABHD11, COMMD3-BMI1, PTPN21, PAK2, CCDC88C, INO80E, SLC35F3, OIP5-AS1, BARD1,
PLEKHF2, PRDX1, RANBP9, MIR3615, CERS1, HSPE1, ZBTB42, KLHL2, ENOSF1, DMXL2, PDE3B, LAMP1, RRP1B, POGLUT3, DHRS4L1, DEPDC1B, ADM, POLE4, ADAM22, ENO1, ZFP36L2, VGLL3, B9D1, RASSF1, POGZ,
NDUFB2, ATM, GABPB1, SRD5A3, BTG3, RCBTB1, TTC28, SBK1, YLPM1, LPGAT1, TIPARP, ZC3H10, MALAT1, CCDC50, TYMSOS, WDR1, EPM2AIP1, TUBB4B, SDC1, GK, TEDC1, C1GALT1, CRLF3, KLF11, SRCIN1,
DDX55, RFXAP, IPO9, KIF13B, SEL1L3, AKR7A2, KRAS, ECI1, CBLN3, RFC1, VPS29, LRRC8B, CFAP410, HSPD1, TBL1XR1, TP53BP2, RNASEH1, TAF1A, KANK2, C15orf61, RTN3, IFT80, PTP4A2, ATP1B3, FAM222A,
ADSS2, DDHD2, SF3A2, PLEKHA8P1, YTHDF3, SMARCA4, TENT4A, LINC00471, IKBKB, TXNDC16, CAPRIN1, ATAD2, MIR3917, CEP76, TRIM65, LONRF1, DOK1, NUP210, SYDE2, PRSS23, MIR4784, ZIC5, PCNA-AS1, DMTF1, YTHDF1,
PIGP, SMYD4, CAB39L, MYO10, USP46, POLE2, SHTN1, MICAL3, PSMC3IP, PIH1D1, DAG1, HES4, PIGL, NAV1, ZNF497, ASF1B, KRCC1, DENND5B, SUMO3, PLP2, MLX, RMI1, ANKRD10, GCN1, RAC1,
GSR, ARV1, ARPIN-AP3S2, WNT9A, SRSF4, ZWILCH, PHF10, PRDX4, ZBTB35, PALS2, MSL1, TCEA1, SNORD2, DENND3, KLF12, PTPRK, ERG28, MTERF3, IQCH, SMG7, HAUS1, PLEKHJ1, SHLD2, TTI1, CENPL,
PTPA, GMFB, ABHD10, PIM1, FRMD8, CASC2, PACRGL, AGPS, MAPK6, FANCB, ZNF451, PNKP, TBC1D15, GBA1LP, SEC23A, TAF1B, RPL4, PHLDA1, LYSET, LYPD6, YWHAE, UTS2B, ITPR3, ZNF341, FMNL3,
PANX1, SNX8, LRRC37A3, LSM14B, CEBPD, GTF2IRD1, SRGAP1, KIF2C, SMAD7, METTL25B, HCFC1R1, LONRF3, SGMS2, DBF4, PACS1, PCBP1, URB2, SENP6, UBR7, PBRM1, CCDC6, ZNF473, LOC344967, CTBP1-DT, GPAA1,
NSD3, QSOX2, LPCAT4, RASAL2, HINT1, KDM6A, POFUT1, HNRNPK, CHERP, FOXK2, HDLBP, CAVIN3, EIF4EBP1, TCAIM, ZNF503-AS2, ERP29, CNNM3, SLC16A1, AATF, CDK5RAP2, GLI3, UBXN4, OSR2, IL17RB, TMEM201,
RIBC2, TNFRSF10A-DT, MESP2, MED14, ARK2C, PXT1, SLC20A2, PKN3, EPM2A, PTGES2, ARHGAP5, KLHL35, SLC71A1, TM9SF2, LPP, FOSL2, TMTC4, BRIP1, COX10, EPHB4, ZNF354B, CEP57, RCOR3, TPRA1, SLC25A33,
TMEM14B, NCAPG2, SLC25A25, MCM3AP, LOC391322, SLC1A4, SMAD6, NCOA5, ACAP3, CAMK2N2, ARL6IP6, ZC3H12C, MAGEF1, NACC2, HNRNPAB, PPWD1, LOC100630918, UBTD2, ANKRD13B, SRSF8, NCOA6, ARSB, XRCC1, AP4B1, ATP11A,
B4GALT1, ACTN4, ZFX, PHTF2, RGL1, SEPHS1, PLAGL2, PRC1, NCK1, MCMBP, THAP12, P2RX5, CENPS-CORT, CDKN1C, BAG5, MANEA, PRKCE, ZBTB47, CLMN, LSM14A, SMIM13, CBR3, SLC25A1, SUPT16H, CC2D1A,
PDF, MICALL1, KLF13, TRMT2B, EXOSC8, SNORA44, GPS2, LCMT2, SCARNA17, ARPC5, CDCA7, THAP5, CACYBP, SULT1A1, SNORD50B, SAMD1, ACVR1, HACD1, ATXN2L, IL6ST, KXD1, SOWAHC, EPN1, DUSP4, REV1,
C2CD3, MIDEAS, SNX16, ZNF296, KCTD7, LOC647323, NANP, TMCC2, ENO1-AS1, DR1, PCOLCE2, PDK3, LOC644656, MRPL12, SPIN4, RRP7A, AGA, MAN1A2, B3GAT3, CYP1B1, ALMS1, PALB2, RBBP4, LOC440600, SFT2D3,
STAU1, CFAP97, HSPA4L, GNG12, HTRA1, OSBPL8, HIRA, PHPT1, SLC12A2, TRAF5, CDKN1B, CFAP20, ZFP91, DOCK1, MIR210HG, KPNB1, ANO6, SLTM, OIP5, HMGB2, THAP11, PRDM10, MRPL36, SSH1, GUCD1,
KIF26A, ARK2N, METTL18, LOC284023, PITPNM3, RAB3IL1, HOXB7, CGAS, SNRPG, CCDC18, FOS, TMEM14C, TMEM109, CD58, HTATSF1, FIRRM, COL4A3, TRERF1, RNF138, FOXA1, GINS2, AGK, SMC3, VTA1, HAUS5,
CCM2, ISOC1, PARP12, MIR345, SDHAP3, PAICS, TIAL1, TMOD3, RETREG2, CENPT, ACP1, POLH, ZNF696, HACD2, TBC1D8, CHCHD2, LOC100507217, MTA1, GTF3A, MAD2L1BP, ADAM15, FOXO3, UTP23, DCUN1D3, SLC45A3,
TBC1D10B, MIRLET7I, MAP6D1, TMEM11, SNORD12C, ACTG1, FOXD2, CD164, MIR1292, ACAA2, MRM2, FBXO31, ANP32B, S100A10, SKA2, YWHAH, PAQR4, S100PBP, SLC1A5, NR4A3, C1orf35, TUSC1, ELF4, MORF4L1, GAS6,
BTBD1, MFN2, MTHFD1, XK, SFI1, BLM, CRTAP, CENPB, RARRES1, TTC7A, MINK1, SENP3, UBE2D3, TCAF1, CDKN2C, KDM4C, PLOD2, TNS2, TMEM238, NIT1, TUBG1, AMOTL1, UCK2, SRSF7, PCBP1-AS1,
SELENOO, RHOG, METTL2A, GTPBP2, JAG2, KHDRBS1, MNX1, DCLK2, HOXD11, NUCKS1, MIR17HG, C2CD5, E2F1, RPS6KA5, MESP1, FUT2BP, TAF10, RAB33B, ZNF76, DAPK1, FAM168B, MIS12, EIF2B5, PBX3, RAPH1,
SYNCRIP, USP9X, XPO6, ABHD15, DPP7, RBL1, RTEL1-TNFRSF6B, BLTP3B, ARG2, USP37, SMARCC1, ARMC1, TOB1, GALNT9, TRMT2A, TADA1, HCN3, SLC5A3, WWP2, DSN1, RANBP2, SLC9A3-OT1, EPCIP-AS1, EEIG2, GNB1L,
STRA13, ABCB10, ZNF83, RNF135, SETD7, YTHDF2, KRI1, PTGS2, NR2F6, C22orf39, ACTMAP, PLXND1, TAOK2, ZBTB25, NADK2, FNTB, HNRNPUL2-BSCL2, GAB2, ADNP, SNORD48, BKGD, GMNN, JADE2, INTS6, ACBD6,
TRIP11, CHKA, DNAJC11, SNHG15, TSEN54, ZDHHC23, MIR4515, PEAK1, ARFGAP3, AGTPBP1, TPGS2, SNHG1, CALU, RAB11FIP3, MIR760, REEP3, PLEKHA1, HSPE1-MOB4, COBL, ZBTB4, COP1, ST7, RLIG1, ZMAT3, ZNF292,
UHRF1, PPM1D, UBAP2L, PARP16, COX20, CNOT8, MIR4741, LOC256880, KCTD20, HNRNPUL1, SLFN11, CD109, ANKRD40, SRRM1, GGA2, ZNF664-RFLNA, THAP7-AS1, IDH2, F3, NFKBIA, ITGB4, NAIF1, SEPTIN7P2, PGRMC2, DDX11L2,
CSNK1E, ACOT4, CYRIB, AP5S1, TMEM179B, NR2C2, ERI2, PI4K2B, UNK, NCOA2, SDC4, RNASEH2A, B4GALT2, DDX39B, MPPE1, MRAS, ESR2, RANBP3, PIP4K2A, RAD52, GDPD5, SPTLC2, ZNF263, CMC4, SCAF11,
XYLB, REV3L, MIR196B, GALNT2, PNMA1, NUP188, CDC6, DCBLD1, SDC3, KIAA1143, NAPEPLD, AMFR, USPL1, MEPCE, SPPL2A, ATL3, PCIF1, CHD2, ELOVL7, FUS, CREBZF, CLDND1, HADH, SPINDOC, TMEM59,
SLBP, HUS1, GABPB2, WASL, PTPN18, GNA13, FADS1, ASAP2, CNOT9, BCL7C, DISP1, AURKA, UBL4A, TUT4, HGSNAT, ABCC4, SFXN4, TRIM35, EPB41L4B, CCDC82, DYNC2I2, DDX59, VOPP1, C5orf34, TEAD4,
CALM2, C14orf93, PEG10, SLC12A4, ZBTB34, CAD, B3GNT9, GATD1, SPAG5, SNHG32, EOGT, IGF2BP2, SLC25A15, DHRS13, PPIA, SNORA9, NUP214, DSCC1, SLC16A5, FIBCD1, OXCT1, MIR4470, CYP46A1, SLC20A1, B3GALT6,
TNPO1, CLOCK, AGPAT5, USP31, CNOT6, MBD3, AP4M1, NR2C1, RAP2A, GADD45B, TSN, MRPS26, FAM114A1, TRAPPC10, RELT, NFIL3, H2AC11, RUSC1-AS1, CD320, FOXF1, GPD2, PET117, B3GNT1, NAA40, PRKDC,
CRK, ANKRD13C, ACADM, HP1BP3, MCRIP1, C12orf57, AGBL3, DTL, RNF130, CRNDE, CCDC47, RDX, SOCS4, RNF125, MAP3K5, TRA2A, NISCH, MAPDA, PLEKHH3, RAB5IF, NFE2L2, SPIRE2, PEDS1-UBE2V1, TCP11L1, SETDB2,
PLD3, LCORL, LBR, MIR17, SMPD1, TM9SF1, PIAS4, IFT122, RPS16, DVL1, MRPL57, MDC1, CCNO, FANCI, POLR2A, ANKRD44, BCL2, MYH9, CYSTM1, OBI1, ZNF496, RPL35, FLJ44511, ST6GALNAC2, EML6,
RPL41, COXFA4, ATXN7, SSX2IP, PCGF2, TSR1, SOCS3, PDIA4, KMT2A, TIMELESS, HSF2BP, DERL2, HNRNPF, CENATAC, PHLPP1, ARF6, AIG1, LOC100287015, PTGES3, UBTF, RAB11FIP2, BLTP3A, MIR639, TFRC, RFC3,
COG4, FAM20B, FLVCR1, LOC100506023, ERC1, ACTR10, GON7, LOC100130691, TATDN2, SAYSD1, DVL2, YEATS2, DCLRE1C, HNRNPA2B1, MATCAP2, COQ4, GPR137C, PMS1, MTMR9LP, XRCC3, PRDM5, PAXBP1, ST3GAL3, TBK1, SLC16A6,
KIF2A, ARHGAP12, CLIC4, TRIM37, PRNP, IRAK4, HIRIP3, SPAG9, ORAI1, PPAT, EIF2S2, IL1RAP, TMEM138, TMEM214, MAN2A1, STAMBPL1, MIR4687, RASSF8, ZCRB1, CENPV, INSR, NELFB, GAS2L1, CDCA7L, MTMR10,
FAM20C, PHF13, TTF2, SNX13, CLCC1, FNTA, TICAM1, ZCCHC3, TUBA1B, SCCPDH, ARIH2, ID3, GPR176, CCSAP, MTAP, CLUH, TTLL1, OGG1, TMX4, RAB27A, VIM, CSTF2T, GDF1, BCL2L11, CBX3,
ZNF770, HNRNPR, AMDHD1, NUDT2, PRMT2IP, FBXO15, CT62, RALGPS2, APOLD1, USP48, ASPH, TMEM14A, NFX1, CARINH, CHMP1A, CSRP2, LYPLA1, SRSF3, EIF4A2, RNF166, ANKHD1, MAN1C1, RUFY1, PA2G4, BICD1,
PUDP, GPAT3, SPHK1, ZNF384, MIR449C, ANKRD11, FAM81A, TMEM18, MTARC1, DENND1A, USP1, LIN7B, VKORC1L1, PLEK2, ADAT1, EIF3J, MIDN, GAS5, IPO7, NARS1, CACNA2D3, OGFOD1, PIGZ, BMPR1A, ZBTB8A,
PHF19, HAGHL, TSKU, ZNF219, LOC374443, ZBTB20, AP1S2, DIP2A, NT5DC3, STK32C, NUTF2, PARP9, STRADA, FOXK1, PSME1, RMND5B, PRIM1, MGAT5B, SDHAF1, CBARP, PPM1G, OTUD4, CLK2, USP13, JUND,
MANEAL, TEX30, FAM76B, SEPTIN2, CSTF3, SLC25A39, RIMKLB, ELAVL1, RNU6ATAC, WDR53, EMD, IMPA2, CDC7, DNAAF5, ACTL6A, EIF3D, MGME1, MADD, METAP1, GNG5, ENOPH1, PARN, WDR5, NDRG1, RBM10,
FLNA, MIR3661, IL4R, CEP295, NAMPT, ANAPC15, IKBIP, MDM2, TMEM47, AKIP1, PI4KA, ARRDC2, NEDD4, KLHL15, NAPRT, DPY19L1, SLCO4A1, ASH2L, SPRED1, DRAM1, HEATR1, XPO1, GRB10, HPS3, MAZ,
GRAMD1C, ZNFX1, STOML1, SNX5, PCBD2, SPTSSA, EZR, LRP12, PTBP2, DHCR24, ZFHX3, CTDSP1, CCNF, AHI1, SRSF6, SACK1G, PSAT1, EML1, CAMKK2, TUBGCP5, LRRC26, PKD2, BMP8B, ATF7IP, USP43,
ASCC3, DIABLO, SGK3, TMUB2, ATL1, LDAF1, ZNF623, C1QL1, WDR70, SMG9, MOAP1, SIM2, MAGOHB, ZNF367, HSPA2, ZNF862, ANAPC5, SFMBT1, PDCD5, TMEM170A, GID8, FBXW2, DNAJB9, PITX1, SKA3,
SIAH1, CHD7, MFSD6, E2F2, N4BP2, SLX4, MAFG, H1-10-AS1, USP36, DDX11, C17orf58, CEBPA, PFKFB3, PSMG1, LSM4, FAM53B, LYRM1, PRKACA, PPT1, UNG, CEP120, NCR3LG1, COA1, ABTB1, NRBP2,
SLC7A6, WWTR1-AS1, MFAP1, GPR180, RETREG3, MIR3143, MRPL48, PLEKHA2, PKP4, RAVER2, UHRF2, IRF2BPL, CEP57L1, AIFM2, SPEN, HAS3, EEF1AKMT1, BAZ1B, TRIM2, SON, GIT1, UBAC1, LMBRD2, SCAF8, LRRC58,
PSD3, CENPF, ALYREF, MACIR, COMMD4, ABCA5, GCFC2, AKAP1, MIER1, NADK, TMC5, LNX2, MIR193B, CFL1, HSPBAP1, ASXL2, ITGB3BP, NUP50, CATSPERD, MED25, GDE1, NEK8, EFCAB7, POLR2H, TMEM258,
FASN, JAK2, RPRD1B, TRAF4, UBXN2A, ARHGEF10, SNORD74, PDE8A, HENMT1, METTL8, TCEANC2, ANKRD49, ME3, SNHG5, SQOR, LIMK2, HPF1, SLC25A19, E2F7, AVEN, ACYP1, DICER1-AS1, SNORD75, FEN1, SNORD26,
SLC66A2, KLF5, ARID1A, SCNM1, F11R, EIF5A, DCLRE1B, PTDSS1, H2AC12, CXADR, PDXP, PTGR3, TMEM116, MUM1, ANKH, TMEM143, NUP160, PTAR1, HMG20A, MIR203A, BRI3BP, CNTLN, ALKBH5, NSMCE4A, HACE1,
SLC7A5, LASP1, LDHA, SMIM10, EIF4ENIF1, ZBTB37, KLF16, LPP-AS2, SAFB2, LOC440028, COLGALT1, PKP2, DCK, H2BC11, SLC49A4, UAP1L1, KBTBD2, STIM1, POT1, ELL3, MIR1908, LRRC8A, CPAP, SOX12, NUP155,
EXOC5, MAST2, MTRFR, BAZ1A, C7orf25, NELFA, ZBTB5, MYBL1, APMAP, TMEM185B, MBD4, SIAH2, PYGO2, SNORD42B, FAN1, POFUT4, PALS1, ZNF143, GATA6, DESI2, DSP, ICMT, SPEN-AS1, KLHL42, PHLDA2,
TMSB10, SFXN1, SNX1, TRUB2, FKBP9, HMCES, IRF1, PPP1R27, ADRM1, PACSIN3, ITGB1, CHCHD4, USP42, HERPUD2, AAK1, AFG3L2, LPXN, ZNF18, MAFG-AS1, PSIP1, RNPS1, SIRT1, UBQLN2, EFCAB11, GARS1,
LOC100126784, FTH1, LTB4R2, CAND1, APRT, CNPY4, LINC00473, CRIP1, RAB34, COA8, MDFI, KCMF1, MIR4519, H1-10, SMAD3, USP25, DTYMK, SREK1, CPT1A, ARHGEF10L, METTL13, TMEM97, HCFC1, SNORD76, ABHD5,
CTBP1, FBXO33, KIF18B, CD99L2, PERP, AZIN1, PWWP2A, NRP1, NAB2, SLC38A1, ARHGEF39, SLC12A6, GLRX2, RNASEH2C, PARD6B, WDR6, CDC42SE2, ATRIP, NUMA1, USP18, RRP8, RASA2, ANAPC13, CDC20B, DOLK,
MIR636, STIL, RTEL1, JAG1, FRG1, CITED2, ENO3, NEDD1, LINC00466, BRWD1, KLHL27, PUS7L, NOM1, CCNT2, SAFB, PEDS1, ESAM, MBNL3, DUT, SIK1, LHFPL2, GFER
